# lymphocyte migration

Organism: Homo sapiens
Source: Harmonizome dataset GO Biological Process Annotations 2023
Set type: biological process
Association: gene-biological process associations from curated gene annotations
Measurement: association by literature curation

The movement of a lymphocyte within or between different tissues and organs of the body. (Gene Ontology, GO_0072676)

Genes (42):
ADAM8, CCL1, CCL11, CCL13, CCL14, CCL15, CCL16, CCL17, CCL18, CCL19, CCL2, CCL20, CCL21, CCL22, CCL23, CCL24, CCL25, CCL26, CCL3, CCL3L1, CCL4, CCL4L1, CCL5, CCL7, CCL8,
CCR6, CRTAM, CX3CL1, GATA3, GPR15LG, KLF5, MSMP, MSN, MYO1G, NEDD9, RET, S1PR1, SAA1, TBX21, XCL1, XCL2, ZAP70

Link: http://amigo.geneontology.org/amigo/term/GO_0072676
